Organism: Homo sapiens
Source: Enrichr library Rummagene signatures
Set type: gene sets mined from supplementary tables of open-access papers
Resource: https://rummagene.com/

Labelled down (910):
ACADSB, SPRY3, DENND1A, VSTM2L, BMP3, UBN1, RNF11, SKIDA1, KPNA4, ZFYVE26, TACC1, FHIP1A, DIPK1A, SAMTOR, NPAS2, GJA1, ANO1, L3MBTL3, CGN, EIF4G2, CREBL2, HOXA9, LRCH2, FAM20B, PIK3C2A,
SYT6, RNF111, TTC9, CCER1, FXR1, ICA1L, PITX1, THSD7A, MACIR, MFAP3L, CSNK1G1, EMC7, HNRNPD, BNC2, CBX7, USP37, NDFIP2, ABHD5, CHIC1, RAP1B, CIT, CTDSPL2, KBTBD8, GULP1, FOSL1,
PDIK1L, GABRB2, RAP1A, C2CD5, KLHL17, TNFRSF1B, GIT2, SMURF1, TENT5A, ASXL2, R3HDM2, PACS1, PDE4A, ZFYVE9, HDAC7, CHD2, PRKAA1, ITSN1, ELMOD2, PLEKHA7, MYCN, RBFOX2, RAB13, STK35, FOXF2,
JAKMIP1, LCLAT1, ELK3, BMPER, KIF1B, ZFPM2, NUS1, CACUL1, PHF14, PCDHA10, SLC5A7, PRKACB, KDM2A, MKRN4P, MPHOSPH9, ZHX3, NEUROG1, FURIN, ADAMTSL3, GFPT1, UNC13A, HEG1, PNRC1, EFNB2, EPG5,
XYLT1, ELAVL2, MYT1L, GPR137B, HNRNPU, SULF1, MBD4, WNT10A, TSHZ3, TXLNG, RAP2C, PCDHA5, SLC9A6, APPL1, TRIM33, DAAM1, MPRIP, TET3, SLMAP, RAPGEF2, LGALSL, ENPP5, UCP3, ADAMTS18, TMEM25,
SPHK2, MID1IP1, TRAK2, PEX5L, CD164, PI15, KLHL3, ABR, ADAMTS17, DICER1, PHLPP2, CAPRIN2, DHRS3, SMOC2, RAB8B, CAND1, MSMO1, ESRP2, ATP2C1, MAPK6, ZNRF3, MTUS1, PPARA, SOX4, GAREM1,
TIA1, ADSS2, ALPK2, DDX3X, PPTC7, SLC11A2, DCUN1D1, SYT11, BMPR2, MAGI2, NRARP, RNF19A, TMEM250, BCL2L11, HDLBP, SYT1, KCNJ2, ZBTB11, SHTN1, PTGES3, CCNL1, DOCK5, WDFY3, RBBP8, FAM114A1,
DENND4C, ANKRD34A, ARFGEF1, PON2, RHOB, LONRF1, TBC1D25, RTN4RL1, PLXNC1, MAML1, F3, TENT5B, RUNX3, FIGNL2, NOCT, HS2ST1, S100PBP, ZFP91, MTMR12, FIBIN, SEC61A2, ARHGAP11A, EPHX4, SLF2, DKK3,
LPGAT1, CLIP4, VPS37B, VGLL4, LRRK2, BPTF, ARFIP1, STK38, ST3GAL5, ELAVL1, TSC1, BNIP5, G2E3, SIN3B, EVI5, MIPOL1, PFKFB3, RAB34, SMOC1, ARIH2, NAV3, USP12, MED26, BAMBI, DLC1,
AAK1, NHS, DLX1, POU4F1, MTMR10, KCNC4, INSYN2A, RACGAP1, RAPGEF6, SBF2, E2F8, RAPH1, MYBL1, CCDC126, ASCL1, VCF1, STX12, RAF1, DPYSL5, HIP1, MAP4K3, PTPRD, ZMYND11, CACNA1C, SNX17,
YAF2, HIPK2, DNAI1, TMEM167B, MEF2A, TBR1, WBP2, ERBB3, FZD6, PCDHA11, WNK1, LRRK1, SLC25A34, ROBO2, TBK1, SEMA6B, DLG5, SGK1, ZYG11B, ERBB4, CCN2, MIER1, SDC1, SLC22A3, NUDT13,
ZNF711, FUT9, SMARCA2, PATL1, IGF1, ARMC8, PMEPA1, CALD1, TBC1D8, KIAA2013, DDX6, MAP1B, RFX4, ATP6V1B2, LIN9, PCDHA13, FRMD6, PCDHA2, CBLN2, AGPAT5, SOCS6, SPTSSA, ZNF521, BACE1, WNT3,
GRK6, HBP1, TOM1L1, TRIM2, PCDHA4, CAST, FBXO28, AMMECR1L, CLOCK, CUL5, TNFRSF12A, ZBTB18, KIF13A, EPC2, CHD5, ATP1A2, THBS1, FNDC3B, FBXW11, HLF, GET3, TNF, EGR3, ZFAND5, USP33,
SMAD4, NCALD, EFR3A, EREG, RAD23B, SLIT1, SUN1, VANGL1, ITGB3, ADCY1, TMEM63B, CLIP1, MYLIP, FNDC3A, ARRDC4, TGOLN2, NME7, CELSR1, AGO1, GSKIP, DSEL, MINK1, B4GALT5, LDLR, WDR26,
CPD, RGL1, RAB18, LRP12, ZNF217, NRK, MEF2D, SACK1F, INSIG2, PRKAA2, ENC1, CREBRF, RNF167, CNOT7, MAP3K14, GRB10, VTI1A, AFTPH, IVNS1ABP, GRSF1, YES1, FASTK, SLC25A12, MAP3K12, SNX27,
USP24, UBFD1, ATP11A, PCDHAC1, ZBTB47, ATG16L1, NEUROD1, RAB21, JADE1, ADAM12, GSC, VPS4B, MDM4, TNFAIP3, PHLDA1, VAMP1, PPP1R15B, CNR1, CDC42BPA, NMT2, SERINC3, MLEC, TUB, DHX40, SYNM,
HNRNPF, PITPNM2, ARHGAP5, RIN2, RHEBL1, ATXN7L1, CCM2, FAM76B, PPP6R2, GARRE1, SLC26A7, BAG5, SCML2, MBNL1, KLF13, LNPEP, TNIP1, DNAJC16, CBFA2T2, PPP2R5E, MECP2, SEC22A, ACSL3, TNKS, ADIPOR2,
B3GALNT2, ANKRD13C, MBD6, ENPP4, SMARCD2, PTP4A1, BCL7A, CC2D1A, PLAA, KLHL28, PKNOX1, ADRB1, LUZP1, NUAK1, MED13L, WDR1, PHLDA3, HNRNPUL1, PHAF1, FAM168A, MAP2K3, FKBP15, SLC9A1, LIMD2, PSAP,
ANKIB1, SOX5, SYN1, ZNF609, ZRANB2, ZNF445, CHST1, PIKFYVE, COQ10B, PHTF2, WRNIP1, ZPLD1, IGF2R, SYBU, KDM6A, FAM43A, VAPA, ACSL4, SLC30A7, SPEN, THRB, LRRTM2, STAM2, PLCL2, ADCY9,
ZNF704, CYLD, SNIP1, FRS2, SHCBP1, PEA15, SAR1A, RICTOR, SLC6A8, NPTN, EPN2, SPART, PLA2G10, ATG14, JAZF1, BEND4, RAPGEFL1, NCKAP5, WDFY2, CCDC88A, SLC24A3, ZER1, YTHDF2, EPS15, IGFBP3,
YTHDC1, CR2, MACF1, ST8SIA4, FRMPD2B, SH3D19, RTN1, SRSF6, SCN4B, RNF44, RAPGEF4, DNAAF9, SPTY2D1, CEP55, DYNC1LI2, SEC63, ZNF654, UBL3, IREB2, LLGL2, CARD10, CCSER2, CRACD, MICAL3, PHAX,
TGIF1, LSM12, UBE2A, GATAD2B, PCDHA1, CSMD1, CCDC6, NCKIPSD, AFF1, HECTD3, CASZ1, DAG1, KHDC4, DNAJB1, CCND1, CBFB, WDR44, KLF10, RAP2B, COL19A1, EIF4A2, ATRX, RNF38, CXCL12, PGM2L1,
PARM1, TP63, CHST15, LRIG1, KATNAL1, FBXO48, CNTFR, KRAS, ARC, DLX3, TLN2, ESR1, JARID2, WNT1, NBEA, LIMCH1, IRX4, TGM2, BTF3L4, ACBD5, GLIS2, PKHD1, ETV5, NBEAL2, TENT5C,
WDR45B, ADNP, DNAJA2, MPPED2, VAMP3, GIGYF1, SPRYD3, CAPRIN1, KCNA4, SOCS3, BUB1B-PAK6, ITGA11, PTPN21, NUFIP2, ZC3HAV1L, TGM3, RABGAP1, RBMS1, EEA1, TRIM37, OCRL, SOX12, ASB7, RGMB, SLC26A4,
KIT, DCAF8, ELOVL5, ALG2, ATP2B2, PRUNE2, MMGT1, FLNC, MED12L, NAALADL2, ID2, EXOC5, FGF6, PCDHA9, GCC2, TMEM47, MEMO1, SNPH, PAK6, STK39, PSD, ARFGEF3, ASIC4, ANTXR1, ATXN1,
ZNF831, TMEM45A, PRKX, EEIG1, MED13, SMAD5, EVI5L, RNF145, DCBLD2, WAC, PCLAF, PTK2B, NR3C2, MYCLP1, VPS37A, RNF2, ARPP19, SOX6, APOLD1, PIK3R3, SACK1D, MID1, PHF20, ITGB8, CUX1,
DCP2, CSPP1, PCGF5, CLCN6, KPNA6, TNRC6B, FAT3, KIAA1217, B4GALT2, ARRDC3, ZBTB7B, DESI2, REEP3, ABHD17C, JCAD, ETV1, CAMTA1, KICS2, RPS6KA2, WNT7B, SEC22B, PHF12, PTPA, GDA, ATP10A,
NIPA1, S1PR1, EHBP1, DMXL2, PRICKLE2, AKAP1, SLC35F1, RELCH, MRPL17, HIPK3, GALNT1, IGSF3, PLXNA4, DTNA, MAPK14, SLC6A6, SIX4, NAPB, MLLT6, MIB1, RAB2B, ZBTB10, CPEB1, HIC1, GMFB,
REEP1, LMBR1, CARMIL1, CPEB3, SLC37A1, G3BP2, ARHGEF12, PHF13, CNOT6L, HDAC4, SLC9A2, SLC8A1, CPEB4, CEP350, SH3RF3, ZNF518A, ABCA1, SEMA6D, PPP6R1, BCL3, ITCH, FBXO8, SOCS5, STAT2, TXLNA,
PDE7B, SATB1, CREB5, SPATA2, SLC31A2, CS, ZBTB4, USP8, MDFIC, BLCAP, EPHB3, CRMP1, UHMK1, TIAM1, SCN1B, PCDH10, LIN54, BSN, TRPS1, TGFBR2, ITGA2, RCOR3, SPOCK1, KIF13B, VAV2,
CLTC, CBX1, NACC1, SEL1L, S1PR2, SUZ12, MXD1, ANXA7, MN1, IMPDH1, MBNL2, ARHGEF26, RALGPS1, ELL2, TBC1D12, TOR1B, POU3F2, PCDHA3, EDNRB, SPIRE1, CALM1, ZNF3, BTBD7, NPEPL1, DOCK4,
TSPOAP1, LPP, KLHL42, FUT4, MKRN1, HOXD1, VCPIP1, ARL8A, MOB1B, FOXP1, LBH, CNGA3, UTY, DSCAM, NFIB, ADGRL2, WDR20, CNOT6, SEMA4C, PXDN, ARAP2, ARHGAP1, ATL2, CREBZF, PRC1,
APAF1, MAPK1, CCPG1, VPS13D, MON2, ITPKB, INHBB, CCND2, CDK19, SOCS1, NLK, PRKY, BEND3, RAB33B, TAF4, WWP1, TRPM6, GRIN2A, ZNF516, DIP2A, SRGAP3, SNX18, ADCY7, KPNA3, DDX3Y,
LDAF1, PCDHAC2, ASAP2, DOCK10, TNRC6A, FOXP2, SGCB, RASGEF1A, PRRT3, HECW2, PTPRG, PDE5A, TESK2, SPRED2, DCUN1D3, EOGT, RNF216, ARHGAP12, MICAL2, PLCL1, SMCR8, MB21D2, PCDHA7, RFX1, CEP170,
EDARADD, TCIM, QKI, LRP2, IL1R1, ANKRD12, ZBTB14, FRAS1, FRMPD2, MYCL, ST7, TMBIM6, MECOM, INO80, SLC24A4, PLAG1, BRWD1, ZDHHC23, WBP1L, KIF3A, ITGA6, DNAL1, RBMS3, MEX3A, ESYT1,
SV2A, INSIG1, RAB5B, KLHL20, ZDHHC7, NOL4, KLF12, TMEM196, PCDHA6, PTEN, RIMKLA, MAP3K20, PCDHA8, DOCK3, MTMR6, BRD10, ETNK1, DBN1, OTUD7B, DENND6A, LY75-CD302, MRTFB, TNPO2, HPRT1, LRIG3,
NRBP1, HIPK1, TPRG1L, NTRK2, ZDHHC18, LY75, ACSL1, TP53INP1, RAP1BL, PPP1R12A

Gene list: PMC2896697-425939.f1.xls-DOWN-hsa-mir-19
Study: PMC2896697
